Organism: Mus musculus
Source: Gene Ontology annotations
Aspect: molecular function
Evidence codes: IBA biological aspect of ancestor; IDA direct assay; IEA electronic annotation; IMP mutant phenotype; ISO sequence orthology; ISS sequence or structural similarity

Genes annotated directly (6):
- Kcnk1: enables, ISS; IBA; ISO; IEA
- Kcnk10: enables, ISS; IBA; IEA; ISO
- Kcnk2: enables, IDA PMID:17110924; ISS; IBA; ISO
- Kcnk3: enables, ISS; IBA; IEA; ISO
- Kcnk4: enables, ISS; IBA; ISO
- Tmem175 (transmembrane protein 175): enables, IMP PMID:26317472; IBA; IEA; ISO

Genes annotated directly: enables, IBA (6):
Kcnk6 Kcnk9 Kcnk18 Kcnk16 Kcnk7 Kcnk13

GO term: potassium ion leak channel activity
Enables the transport of a potassium ion across a membrane via a narrow pore channel that is open even in an unstimulated or 'resting' state.
Identifier: GO:0022841
Parent terms: is a potassium channel activity; is a leak channel activity
